# RNAi response variant WBPhenotype:0000743

Organism: Caenorhabditis elegans
Source: WormEnrichr library Phenotypes WormBase 2018
Set type: genes associated with a phenotype

Genes (15):
rde-4, drh-1, xol-1, set-2, egl-8, drh-2, wdr-5.1, rde-1, mes-2, itr-1, ipp-5, rrf-1, dcr-1, vsra-1, xrn-1
